Leukocyte, Subcutaneous adipose tissue
Mus musculus, CellMarker 2.0

Cell Ontology: CL:0000738
Papers: Asc-1 regulates white versus beige adipocyte fate in a subcutaneous stromal cell population. Nature communications 2021 (PMID 33707431)
Tissue: Subcutaneous adipose tissue
Condition: normal

Marker genes (1):
- Ptprc (protein tyrosine phosphatase receptor type C): experiment (PMID 33707431)
